endothelin maturation
Sus scrofa, Gene Ontology annotations

The process leading to the attainment of the full functional capacity of endothelin by conversion of Big-endothelin substrate into mature endothelin.

Identifier: GO:0034959
Parent terms: is a peptide hormone processing; part of regulation of systemic arterial blood pressure by endothelin
Aspect: biological process
Evidence codes: IEA electronic annotation

Genes annotated directly (1):
- ECE1 (endothelin converting enzyme 1): involved in, IEA
